sensory perception of hot stimulus
Homo sapiens, Gene Ontology annotations

The series of events required for an organism to receive a hot temperature stimulus, convert it to a molecular signal, and recognize and characterize the signal.

Identifier: GO:0062036
Parent terms: is a thermoception
Aspect: biological process
Evidence codes: IEA electronic annotation

Genes annotated directly (1):
- GRM5 (glutamate metabotropic receptor 5): involved in, IEA
